NLRP3 inflammasome complex
Homo sapiens, miEAA, miRPathDB GO Cellular component mature

microRNAs (1):
- hsa-miR-6861-5p
